# MORICIZINE HYDROCHLORIDE

Organism: Homo sapiens
Source: Harmonizome dataset DGIdb Drug Targets 2026
Set type: drug
Association: protein-drug associations by data aggregation and curation
Measurement: association by data aggregation

Genes (12):
SCN7A SCN11A SCN3A SCN2A SCN4A SCN8A SCN1A SCN10A SCN9A SCN5A NFE2L2 AR

Link: https://dgidb.org/results?searchType=drug&searchTerms=MORICIZINE HYDROCHLORIDE
